Organism: Homo sapiens
Source: miEAA, miRTarBase mature

microRNAs (7):
hsa-miR-192-5p, hsa-miR-215-5p, hsa-miR-4434, hsa-miR-4516, hsa-miR-4531, hsa-miR-516b-5p, hsa-miR-5703

microRNA set: SLF1
